Gene set: Isolated growth hormone deficiency type 3
Species: Homo sapiens
Database: Enrichr library Rare Diseases GeneRIF Gene Lists
Set type: genes associated with a disease
Resource: https://www.ncbi.nlm.nih.gov/gene/about-generif

Genes (20):
- FGFR1 (fibroblast growth factor receptor 1)
- GH1 (growth hormone 1)
- GHRHR (growth hormone releasing hormone receptor)
- GHRL (ghrelin and obestatin prepropeptide)
- GHSR (growth hormone secretagogue receptor)
- GNRH1 (gonadotropin releasing hormone 1)
- GNRHR (gonadotropin releasing hormone receptor)
- GPR101 (G protein-coupled receptor 101)
- HESX1 (HESX homeobox 1)
- KISS1R (KISS1 receptor)
- MC2R (melanocortin 2 receptor)
- NSMF (NMDA receptor synaptonuclear signaling and neuronal migration factor)
- OTX2 (orthodenticle homeobox 2)
- POU1F1 (POU class 1 homeobox 1)
- RNPC3 (RNA binding region (RNP1, RRM) containing 3)
- SLC16A2 (solute carrier family 16 member 2)
- SRSF1 (serine and arginine rich splicing factor 1)
- SRSF2 (serine and arginine rich splicing factor 2)
- STX16 (syntaxin 16)
- XYLT1 (xylosyltransferase 1)
